# GPM6A

Organism: Homo sapiens
Source: miEAA, miRTarBase mature

microRNAs (6):
hsa-miR-106b-5p hsa-miR-17-5p hsa-miR-218-5p hsa-miR-548az-5p hsa-miR-548e-5p hsa-miR-548t-5p
